ALKBH1 (Homo sapiens): relations recorded in MSigDB transcription factor motif sets

ALKBH1 has its expression controlled by CEBPG; ELK1.